Transcription factor: ZNF675 (zinc finger protein 675)
Species: Homo sapiens
Database: ChEA3, Enrichr query co-occurrence library
Content: the 300 genes that most often appear with the factor in gene lists submitted for enrichment analysis

Co-occurring genes (299):
ZNF91 ZNF254 NCOA3 ZNF100 ZNF107 ZNF681 ZNF43 EGR1 ZNF85 ZNF430 ZNF680 ZNF92 ZNF493 ZNF431 ZNF253 ZNF708 ZNF273 LCOR ZNF429 ZNF141 ZNF737 ZNF138 LRIG1 PXDN ZNF93
ZNF480 ZNF626 ZNF845 ZNF714 ARHGAP42 AURKB ZNF117 ZNF738 ZNF567 ZNF267 HOOK2 ZNF506 MIS18BP1 SERPINB8 CHD9 SLC2A3 CKAP2 ZNF350 CENPF CHEK2 ZNF682 ZNF468 ZNF486 CENPE KIF20B
POLR1G ARHGAP29 ASPM POLR1B GNPDA1 CELSR1 ZNF614 EFNA2 FNBP1L FAM169A ZNF678 RESF1 FAM111B BHLHE40 AKAP12 SATB1 ZNF701 ZNF195 DDIT4 RGS2 TXNIP FAT1 ZNF33B THBS1 MKI67
PHF3 ARRDC3 ZNF14 TP53INP1 ZNF83 PCDHB16 ARL4C ATAD5 CPA4 KLHL24 CEMIP2 ZNF608 SLC39A10 CHD7 ZNF507 SYTL2 VCAN CCNE2 PHIP ZEB1 KIF11 ZNF302 KDM5B SENP7 ZMYM2
HOOK1 E2F8 JAG1 CNTN1 ZNF292 CDK6 MTF2 TTK TOP2A SOX4 HHAT ZNF260 NETO2 ARID5B RNF125 EPRS1 DUSP12 ZNF426 CTDSP2 HMGB2 SGK1 JMJD1C GCC2 ZNF441 DST
DNAJB4 VSIG2 ZNF28 FZD9 EEA1 SMC3 ZNF721 DUSP10 TRAF3 SEMA3C KNTC1 BRCA2 PRDM1 HDAC9 LMO7 ZNF615 ZNF432 PDPK1 ZNF184 JUN ATRX MBNL2 MSH2 SMIM29 DSC3
INSL6 RORA KLF6 LMNB1 SKIL ZMYM1 PSD3 CITED2 HIF1A KIF14 SGO2 IGF2BP3 ITGB8 FEM1C NDC80 HMGCS1 ZNF711 ZNF669 MELTF KLF4 VPS13C TNFRSF21 PMAIP1 ZNF644 ZNF519
GDF15 PBX1 PIGU ANK3 TET1 KNL1 OSER1 FOS TSC22D1 NDRG1 SAMD9 ZNF257 ZNF850 BARD1 ITPR1 BPTF PIK3R1 NRIP1 ZNF420 ZNF217 ZNF780B FGD6 ARID4A ANKRD12 HELLS
ZNF813 DENND1B IFT74 AKAP9 ZFP30 SRCAP SACS SEMA6A ZNF566 NUF2 NPAT IGFBP3 SMCHD1 ZNF160 ARHGAP18 FAM135A SLC7A11 NRP1 IRS2 MYO5C MDM2 IL6ST ZNF268 ZNF136 HLTF
CADPS2 LIG4 UTRN ZNF33A RB1CC1 COLEC11 CHD6 ITGA6 CASP8AP2 UGCG CENPCP1 IGF1R DUSP4 ANLN CYP1B1 ZNF264 NR4A2 NFE2L3 INSR WSB1 PIBF1 CPAP NR1D2 ATAD2 SOS1
TCF7L2 ZNF440 PPIG FOXO1 USP1 MAP3K1 ITGA2 KCTD12 RUNX1 ADD3 ZNF627 NFIA STIL CCNG2 ZFP14 LIMA1 MYBL2 BAZ2B LGR4 RBAK NT5E AKAP11 TRPS1 MAN1A1 ZNF124
CXCL10 FGFR1 FBXO5 HNRNPU ASS1 PDE4B ANXA3 MEST MLF2 DDX60 SMAD3 HIVEP2 B3GNT2 ZNF595 PCMTD1 PTBP2 SMC2 ID3 HMGB1 PGM2L1 TMPO PDE4D AGTPBP1 OXR1
